# Capapaa

Organism: Caenorhabditis elegans
Source: Alliance of Genome Resources curated wild-type expression

Embryonic cell of pedigree Capapaa.

Genes expressed here (2):
- hlh-1 (Myoblast determination protein 1 homolog): (Nematoda Life Stage, immunohistochemistry) PMID:2175254; (Nematoda Life Stage, RNA in situ) PMID:7607073
- pha-1 (F-box domain-containing protein;FTH domain-containing protein): (Nematoda Life Stage, in situ reporter) PMID:7607088

Identifier: WBbt:0005884
Parent terms: is a body wall muscle cell from C lineage; is a embryonic cell; is a DLL muscle
